macrophage activation involved in immune response
Danio rerio, ZFIN single-gene phenotypes, by affected structure or process

A change in morphology and behavior of a macrophage resulting from exposure to a cytokine, chemokine, cellular ligand, or soluble factor, leading to the initiation or perpetuation of an immune response.

Identifier: GO:0002281
Synonyms: macrophage polarization involved in immune response
Parent terms: is a leukocyte activation involved in immune response; is a macrophage activation; part of myeloid cell activation involved in immune response
Aspect: biological process

Genes whose perturbation gives this phenotype (1):
- cxcr3.2 (C-X-C motif chemokine receptor 3, tandem duplicate 2): (disrupted) cxcr3.2<hu6044/hu6044> ZDB-PUB-150113-15
